tRNA aminoacylation for protein translation (GO:0006418)
Caenorhabditis elegans, WormEnrichr library Coexpression Predicted GO Biological Process 2018

Set type: genes predicted for the term from their co-expression with genes already linked to it

Genes (200):
mrps-9, copb-1, sdha-2, fars-1, zyg-8, K02F3.12, ego-1, msh-5, sart-3, puf-12, clk-2, qns-1, mrps-15, rps-4, ubr-1, mppb-1, pars-1, eat-3, mut-14, nuo-5, mlst-8, gex-3, acly-2, K10C3.5, T04A8.7,
ubh-4, rplp-0, rpsa-1, ife-3, csr-1, hmt-1, tat-3, phka-1, rack-1, hsp-90, nduf-9, ears-1, eif-3.B, K05C4.5, uba-1, F44E7.4, cct-4, map-2, vps-54, tars-1, gfm-1, cogc-4, erfa-3, rpl-11.1, kars-1,
cps-6, Y54E10A.11, fars-3, vars-1, fbf-2, ppw-1, gsy-1, top-3B, npp-6, Y119D3B.14, fln-1, ppgn-1, Y53C12B.1, tpp-2, copa-1, fkb-6, wars-1, disl-2, nsun-2, dyci-1, prg-1, cua-1, znfx-1, tbcd-1, mac-1,
mut-7, xpo-3, mppa-1, rpl-6, pas-7, egl-45, uso-1, Y54E2A.4, cars-1, tufm-1, toe-1, letm-1, dars-1, parg-1, rha-2, rpn-5, met-2, marc-6, aars-1, iars-2, rbd-1, aars-2, rod-1, pifk-1A, wrn-1,
hsp-6, tufm-2, R05D3.12, vps-11, catp-6, tag-151, rps-3, mtrf-1L, qars-1, ech-5, F46B6.6, kat-1, iars-1, Y92H12BL.1, gars-1, vps-16, gmps-1, ddb-1, sep-1, nol-6, atad-3, rde-12, cdc-48.2, nars-1, Y45F10D.7,
clh-5, lars-2, rme-8, alkb-8, pgm-1, ints-1, cox-15, trpp-8, T05H10.1, smgl-1, psme-4, npp-9, chc-1, hmgs-1, F46F11.1, vha-7, xpd-1, rrf-3, erfa-1, coq-8, vps-35, ints-2, polq-1, cra-1, prde-1,
gop-1, haf-6, hpo-29, skih-2, hsp-60, hsp-1, farl-11, rde-1, tsn-1, spl-1, let-754, sqv-6, sqv-4, gcn-1, R06F6.8, T22D1.3, prmt-5, ocrl-1, spg-7, pitr-1, zyg-9, nsun-1, lars-1, msh-6, npp-14,
sec-23, rps-7, atl-1, copg-1, dhod-1, nrde-2, cogc-1, mars-1, abce-1, fce-1, pph-5, dis-3, abcf-3, elpc-1, ddl-3, eelo-2, htp-3, Y48C3A.20, nud-1, agef-1, F25G6.9, eef-2, rtel-1, sptl-1, mrps-18B
